# HCC1395 (part 2 of 2)

Organism: Homo sapiens
Source: Harmonizome dataset CCLE Cell Line Gene CNV Profiles
Set type: cell line
Association: gene-cell line associations by copy number variation of gene across cell lines
Measurement: copy number variation by microarray

High copy number, continued:
MGC16025, FOXF2, RPP40, MGAM, AKR1C3, FBXW4P1, F3, WRNIP1, SERPINB9P1, LOC90834, BRD1, HSD17B7P2, ZNF248, ZNF25, CFAP53, CXXC1, MBD1, AHCYL2, ZNF37A, MIR4320, ADAMTS17, MTERF4, SSR1, SNRNP48, SKA1,
DSP, SERPINB9, MYO5B, OR6B1, OR4C6, OR2F1, ARL2, OR4A16, DRICH1, LOC200772, DUSP28, PPP1R7, GSTT2B, AKR1E2, RNPEPL1, CAPN10, GPR35, ECI2, OTUB1, LRRC8C-DT, LRRC8C, LRRC8D, GEMIN8P4, GPHA2, PPP2R5B,
AKR1C6P, EHD1, GPC1, ANKMY1, TPI1P2, TNPO3, CERS3, OR4F13P, DTHD1, PRP4K, FAM217A, FAM50B, TEX56P, PIM3, CRELD2, TEX9, OR2F2, LOC100287704, MIR4441, NUDT4B, LOC100131564, DR1, GFI1, EVI5, SMIM14,
UGDH-AS1, IL17REL, ZNF800, MIR592, LOC401127, FANK1, OR8U8, UGDH, CNTNAP2, C10orf88, CUZD1, PTTG2, MYLK4, AKR1C1, MNS1, TWIST2, TSPAN33, SMO, FLJ43879, B3GALT1, LOC407835, ALG12, GTF2B, RBMXL1, KYAT3,
FAM24B, LOC399815, FAM24B-CUZD1, LOC344967, GCLM, C10orf90, MIR760, SNORD58A, SNORD58C, SNORD58B, RPL17, MIR1539, AQP12B, SEPTIN2, C18orf32, RPL17-C18orf32, RPL5, SNORA66, ACAA2, STRIP2, SCARNA17, PKN2, BMP6, MAPK4, TUBB2B,
MRO, LIPG, TUBB2A, LOC100507194, SNED1, BPHL, ME2, ELAC1, MTF2, CDYL, SNX15, ARL2-SNX15, SAC3D1, GBP1, BRAF, AGXT, MAB21L4, BATF2, SERPINB6, LINC01011, GCC1, FSCN3, PAX4, ARF5, FOXC1,
LOC100129055, ANO7, PASK, MAJIN, ZNF326, HDLBP, ATG2A, ZRANB1, GBP5, GBP1P1, GBP6, MIR4296, LIAS, RPL9, CREM, FAM53B, ARAP2, LRRC8B, STK25, CTBP2, GARIN1A, METTL2B, LINC01000, KCP, LOC100130705,
ATP6V1F, FLJ40288, IRF5, CALU, OPN1SW, CCDC136, PYCR3, AFF4, SOWAHA, UQCRQ, GDF9, SHROOM1, LEAP2, TIGD5, MIR574, ABCD3, TMEM156, FLNC, KLHL5, FAM114A1, GARIN1B, ZBTB7C, ZNF733P, SS18, PLPP4,
LOC100129046, FNBP1L, ZNF280D, PSMA8, AKR1C2, GSDMD, PGCKA1, GBP7, GBP2, MIR4484, DHX32, BCCIP, SCARNA27, EEF1E1, OAT, RIPK1, C10orf120, HTATSF1P2, RFX7, IKZF5, PSTK, DMBT1L1, FAM24A, PGM2, NKX1-2,
RELL1, TEX36-AS1, TEX36, LHPP, TBC1D1, MAP2K6, NQO2, TM4SF20, BLOC1S5, EEF1E1-BLOC1S5, PIP5K1P1, MIR4802, TXNDC5, TMED5, CCDC18, AQP12A, DIPK1A, RAB36, BLOC1S5-TXNDC5, ZC3H3, NAALADL1, BCR, CITED4, KCNQ4, RREB1,
COL9A1, DDAH1, LMBRD1, UBE2K, PSMG4, MIR129-1, LEP, RBM28, IMPDH1, MIR593, PRRT4, PLXNA4, PRSS2, ABCA4, SND1-IT1, OR4S2, LRRN3, MAFA, GFUS, ZNF623, MIR4743, RHPN1-AS1, RHPN1, WDR19, HILPDA,
WDR3, KLB, RFC1, NAPRT, PXDC1, FARP2, EEF1D, LOC145783, EPC1, WDR11-DT, MROH6, KLF3-AS1, KLF3, TLR1, TLR6, TLR10, CUL2, HDHD2, ATP5F1A, IER3IP1, MIR4440, MIR5583-2, MIR5583-1, SMAD2, OR5D13,
TAF4B, GBP4, BUB3, HMX2, HMX3, PODXL, ACADSB, CHRNA9, AQP4-AS1, RHOH, TM7SF2, MRPL49, ZNHIT2, FAU, CDCA5, VPS51, ZFPL1, CATSPERH, HFM1, CDC7, HSP90B3P, FLJ37035, LOC283038, NEFH, OR5L2,
BCAR3, UROS, MMP21, ARHGAP29, ARK2N, N4BP2, DNTTIP2, SMKR1, CPA1, MIR335, MEST, CEP41, MESTIT1, HAUS1, CPA2, SSMEM1, CPA4, CPA5, OSBPL9, OR5T2, ASL, NRBP2, PUF60, MIR937, SCRIB,
MIR4524B, MIR4524A, ABCA6, GUSB, BARHL2, VKORC1L1, LRRC4, LOC285768, EEF1AKMT2, RIOK1, ADAM12, HUS1B, COL19A1, PIAS2, LINC01630, NEDD4, SOX9, SNORA22, CCT6A2P, CERS6, GDAP2, LINC00174, YWHAEP1, ZNF680, ZNF107,
LOC641746, LY86-AS1, MIR4801, SYVN1, NWD2, ZNF696, LINC01005, ZFP41, GLI4, LOC729950, CHST15, ELOA3BP, ELOA2, ELOA3DP, ELOA3P, DYM, KATNAL2, HDAC4, IRF4, CRCP, MGC27345, AQP4, IGLL3P, OR5D18, LY86,
OR5D14, OR5L1, INTS4P2, EDRF1, GPR26, ZNF644, CHST9, MIR4664, SACK1H, IQANK1, ABCA9, ABCA10, SCN7A, ARK2C, MIR4774, TOP1MT, NSMCE4A, CCSER1, ABCA8, KLF14, CPXM2, PRSS3P2, KLHDC10, TMEM209, TSGA13,
COPG2, MEX3C, MIR4744, EPPK1, LOC441242, OR4P4, RBM47, LINC-PINT, XIRP2, GMDS, LOXHD1, SCX, HSF1, BOP1, DGAT1, CATSPERQ, SCRT1, TBX15, KLHL41, BBS5, FASTKD1, ZNF138, ZNF117, ZNF273, ERV3-1,
MAML3, OR5J2, DCC, SPAG17, WDR11, ZNF727, TMEM168, ABCA5, RNA5SP244, MIR183, MIR182, MIR96, NRF1, NARF, ZNF679, GRM8, CCT6A3P, ESCO1, ZNF277, EXOC4, MIR661, CYBC1, CCDC166, LINC02878, MIR320C1,
MAPK15, PARD3, LINC00511, PRTG, SYT4, OR5D16, TPGS2, EXOSC4, SHARPIN, MAF1, CYC1, WDR97, KIF1A, GRINA, GPAA1, PARP10, SPATC1, SMAD7, OPLAH, STK39, MKLN1, UBE2H, UPK3BL1, OR5AS1, WDR45B,
TACC2, POLR2J2, TRIM51, CFAP210, PHOSPHO2, PPIG, TTC21B-AS1, LOC100506124, TTC21B, SCN1A, SLC52A2, FBXL6, CTIF, MIR3941, PLEKHA1, ARMS2, PDCD1, RTP5, ZNF521, SLCO1B3, ZNF92, TCF12, MIR29A, MIR29B1, CERS6-AS1,
SAMTOR, PPP1R16A, SPDYC, CAPN1, OR8H3, ZNF34, ZNF251, GREB1L, LRRC24, LRRC14, C8orf82, ARHGAP39, RECQL4, SLC33A2, LINC00673, ZNF735, GPT, PCAT18, NUDT15, ZNF736, ABHD3, MIR4319, LINC00926, SLC22A23, ZC3HC1,
TAS2R43, SNRPD1, PLEC, ZNF707, SETBP1, TGFBR3, OR8H2, OR8I2, BTBD16, NWD1, PSTPIP2, TMEM38A, SLC39A4, VPS28, CPSF1, MIR939, MIR1234, MROH1, TONSL, ADCK5, DHRS9, C8orf33, HGH1, FOXK2, SUCLA2,
MTRF1, WARS2, KC6, MIR5006, RGCC, KBTBD7, ZNF517, OR7E37P, NAA16, RPL8, COMMD5, ZNF7, VWA8-AS1, MIR1-2, MIR133A1, VWA8, NOL4, GJA10, RFNG, DUSP22, NBPF3, SND1, ST8SIA5, ATE1, ZNF250,
ITM2B, LOC728323, AKAP11, SPC25, TNFSF11, NOSTRIN, RAB40B, SLC14A1, OR8J3, OR8K5, CHCHD3, FOXH1, SCN9A, KCTD1, ZNF267, RB1-DT, HTRA1, ABRAXAS2, WBP4, DCXR, RAC3, HEXD, ARMC5, LRRC45, CRYBB2P1,
ZNF843, COX6A2, TGFB1I1, SLC5A2, CGNL1, ITGAD, RSPH14, GNAZ, SUGT1P3, SCN3A, LYRM2, KBTBD6, SMIM7, MDN1, BOK, KIFC2, HRH4, CHERP, TMED10P1, CDH2, THAP4, CALR3, C19orf44, G6PC2, ZNF252P-AS1,
FASN, ZNF16, MED4-AS1, MED4, SIGLEC15, FAM20A, RIT2, MIR320D1, PSMD12, SLC22A20P, MYADML2, GRB14, OR5I1, GPS1, DUS1L, UTS2R, PIK3C3, EPHA1-AS1, KLHL23, PHOSPHO2-KLHL23, CCND2

Low copy number (904):
ASB17, TIMM10B, SLC9A2, IL36RN, MIR4324, MTLN, FUT9, PLGLA, SH3RF3-AS1, LIN7B, IL1A, IL1B, PRR5L, PLEKHA4, PAX8-AS1, OMA1, TULP2, UBE2DNL, ECRG4, SULT1C3, SULT1C2, WASH2P, RABL2A, POPDC1-AS1, ARFIP2,
CHCHD5, SNORD45C, LIN28B, HACE1, ZBTB20-AS1, SRSF11, CGB3, SLC51A, PAX8, DDX11L2, TEAD2, CNMD, SULT1C4, ST6GAL2, POPDC1, PXDNL, SNAR-G1, SNAR-G2, SATL1, MIR186, SOWAHC, DKKL1, C19orf73, HDX, IL36G,
IL36B, ANKRD13C-DT, IL36A, RGPD4-DT, PPP1R15A, SPSB1, ZRANB2, FLJ42351, SLC6A16, KASH5, ANKRD13C, CGB8, CGB5, CGB7, CGB1, CGB2, DIAPH3-AS2, DIAPH3-AS1, TMEM182, MIR759, CTH, SLC5A7, MANEA, LMNB1, LOC100288637,
LOC100499194, MALL, HSD17B14, LHX8, SLC35F5, ANKRD12, RUVBL2, CD37, COMMD9, LIN28B-AS1, ACADM, POLR1B, POPDC3, CKAP2L, IL37, IL38, CCDC138, ACTR3, PCDH8, SNORD45A, CYLC1, MIR4265, MIR4266, SEPTIN10, MIR4267,
MIR4261, ZRANB2-DT, TRIM3, LDLRAD3, FAM138B, PCGF3, BCAT2, SNRNP70, LOC100129917, FOXD4L1, LHB, MIR4782, GCC2, NTF4, RGPD3, SLC20A1, SLC67A2, KCNA7, ARHGAP11B, LINC01191, MTCL1, DNHD1, ZBTB20, RGPD4, MIR148A,
CCDC126, CLK2P1, FAM221A, NPVF, CYCS, TRA2A, SULT1C5P, PIN1P1, STK31, RNGTT, LRRC40, LINC01106, C2orf66, GTF3C3, LOC100130452, RARS2, SLC35A1, HTR1E, AKIRIN2, SPACA1, ORC3, LINC01590, CGA, GJB7, OSBPL3,
TBX18, NUCB1, NT5E, SNORD50B, SNORD50A, SNHG5, SYNCRIP, MIR4464, MIR4643, PPP1R2, NDUFAF4, MIR2113, MMS22L, BDH1, MIR922, DLG1-AS1, MIR4797, FYTTD1, LOC220729, TNK2, LRCH3, PCYT1A, TM4SF19, TM4SF19-DYNLT2B, DYNLT2B,
UBXN7, RNF168, SMCO1, NRROS, WDR53, CEP19, SENP5, PIGX, FBXO45, OLFM4, ZNG1B, ATP13A3, GP5, ATP13A3-DT, LSG1, FAM43A, DHDH, GYS1, FTL, UXS1, PCDH17, PALS2, ZNF711, POF1B, LINC00887,
HES1, LOC647323, DPPA2P3, USP17L25, USP17L20, USP17L28, USP17L24, USP17L15, USP17L17, USP17L12, USP17L5, USP17L18, USP17L29, USP17L13, USP17L10, USP17L22, USP17L19, USP17L26, USP17L27, USP17L11, USP17L21, USP17L6P, USP17L30, USP17L9P, MIR548I2,
MIR3138, DRD5, HS3ST1, MIR572, PRR20A, PRR20C, PRR20B, PRR20E, PRR20D, TGFBRAP1, LINC01114, GPR45, LINC01102, TSLIG2, PANTR1, POU3F3, FHL2, MRPS9, ANAPC1, PREP, TMEM87B, DIAPH3, ZC3H8, ZRANB2-AS1, BUB1,
APOOL, RABGGTB, TTL, MSH4, ABTB2, PSD4, ZC3H6, RGPD8, SNORD45B, MERTK, RANBP2, TDRD3, SLC9A4, ERC1, GSDME, SLITRK3, IL1RAPL1, LIMS1, CCDC150, STK17B, SLC39A10, SMIM8, CNR1, CEP162, SNX14,
ANKRD18A, MAP3K7, TFRC, EPHA7, NELL1, ACAP2, CFAP206, ZNF292, ATP13A5, PLAAT1, MGC2889, OPA1, OPA1-AS1, RUBCN, ADRA2C, MXD4, MIR4800, HGFAC, HAUS3, LRPAP1, MIR943, NICOL1, HTT-AS, LOC100133461, ASPNAT,
SH3BP2, SLC75A1, LYAR, TMEM128, OTOP1, DLG1, LINC00955, DSCR4, DSCR8, DSCR10, FBXL17, PAK2, LINC00558, MIR1297, MELTF-AS1, MELTF, NELFA, SCARNA22, NOP14, NOP14-AS1, BAX, HMX1, LOC650293, KIAA0232, MRFAP1,
LOC93622, BLOC1S4, MRFAP1L1, S100P, MIR378D1, JAKMIP1, MIR4454, MIR4798, LOC100129931, CFAP184, TADA2B, GRPEL1, FLJ36777, TRMT44, HTRA3, ACOX3, SERPINI2, PDCD10, ZBBX, LRRC77P, LETM1, TMED11P, RNF212, SPON2, FAM53A,
SLBP, LOC100130872, TMEM129, TACC3, CRIPAK, CPN2, MYO1H, WDR1, UFL1, FHL5, WDR49, F11R, BCHE, BRCA1, LOC100507391, LOC285000, SIPA1L1, CPLX1, NPY, FBLN7, SCCPDH, NSD2, CRMP1, LRRC7, TNIP2,
FAM193A, ZDHHC19, SERPINI1, LINC01587, LINC00885, TSG1, H2BC6, H4C4, H1-4, H2BC5, GPR63, CDKN2B, RNF4, MSX1, RGS12, DOK7, GRK4, POLN, ZBTB49, ERICH3, SNTG1, MIR551B, GOLIM4, PIGP, DSCR9,
TTC3, RNU6-64P, NSG1, MIR4274, VPS26C, TMEM44-AS1, CDKN2B-AS1, ZNF518B, DYRK1A, LRRC15, LINC00114, TBC1D14, MAN2B2, LOC285484, WFS1, FPGT, MIR5007, LRRIQ3, MAEA, EDAR, STAG2, SI, UVSSA, DEFB131A, APOD,
CYTL1, ADD1, STX18, KCNJ6, TMEM44, BCRP2, ETS2, C6orf163, RNU6-71P, AFAP1-AS1, FGFR3, CTBP1-DT, SPMIP4, PPFIA3, HRC, SH3RF3, TRPM4, RPS6KA6, GRIK2, ABCA11P, NTM, MSANTD1, SLC26A1, IDUA, FGFRL1,
GAK, FAM86EP, KCNJ15, RIPPLY3, CFAP99, ATP5ME, MYL5, SLC49A3, SDK1, LINC01192, CDCA7L, AFAP1, GPR78, ZNF876P, ZNF141, LOC100507334, ZNF721, HTT, PTGER3, PDE6B, CLNK, POM121L8P, ZNF732, CPZ, PSAPL1,
RRM2, MIR4435-2HG, BACH2, PIGG, DNAJC24, SIRAL2, ZFYVE28, FAM153B, SH3TC1, WNK1, XXYLT1, CWF19L2, LOC100287010, EVC, HECW2, EVC2, MGAT4C, ATP13A4, NPHP1, RPL23AP7, HLCS, KLHL32, STX18-AS1, TMEM175, DGKQ,
EGFEM1P, TYW3, ST6GALNAC3, DAAM1, ACTN1, DSCAML1, NEGR1-IT1, C7, TNNI3K, ABLIM2, DELEC1, BCL2L11, RBFOX3, MTHFD1L, PI4KAP1, TMEM191B, RIMBP3, FPGT-TNNI3K, ERG, LOC339975, NAP1L6P, PABPC1L2B, NAP1L2, PABPC1L2A, FAM226B,
FAM226A, ACOXL, IL1RN, PGAP1, MUC4, CTBP1, XIST, CDX4, CHIC1, TSIX, MAP2K4P1, PHKA1, CRYZ, PCGEM1, MIR374A, MIR545, MIR374B, MIR421, MIR374C, ZCCHC13, RLIM, FTX, UPRT, PBDC1, ANKRD40,
GOLGA8B, GPC6, SLC16A2, JPX, LOC100132741, LINC00891, MAGEE1, MIR384, MAGEE2, TTC3P1, LUC7L3, SDHAP2, ARHGEF3, RTTN, TMEM92, PDK2, SAMD14, DLX3, DLX4, SGCA, COL1A1, PPP1R9B, H1-9P, CYSLTR1, COX7B,
MAGT1, PGK1, TAF9B, PGAM4, FGF16, CAVIN2, TMEFF2, NEXMIF, RPS4X, CITED1, OGT, TAF1, INGX, ACSF2, CHAD, MRPL27, RSAD1, SLC35B1, FAM117A, MYCBPAP, SPATA20, CACNA1G-AS1, EPN3, TAC4, FLJ45513,
KAT7, LRRC59, EME1, NCK2, LRRC37A2, DNAH7, OR51B5, CBLN2, WFIKKN2, TOB1, TOB1-AS1, PIN4, ERCC6L, CXCR3, GCNA, RPS26P11, TENT5D, XYLT2, ABCC3, LOC100505817, HOXB7, LOC284080, ATP7A, RTL3, KIF4A,
ARR3, ZDHHC15, RAB41, PDZD11, GDPD2, FLJ44635, GJB1, NONO, ZMYM3, ITGB1BP2, DLG3, ABCB7, HDAC8, SH3BGRL, CD226, HOXB6, HOXB-AS3, HOXB8, MIR548M, ITGA3, MC4R, LPAR4, MIR4328, P2RY10, AWAT1,
P2RY4, FOXO4, CXorf65, SNX12, IL2RG, SLC7A3, ASIC2, IGBP1, CACNA1G, PMAIP1, POU3F4, BRWD3, PHB1, HOXB1, HOXB5, HOXB4, HOXB3, HOXB2, MIR10A, SIPA1L3, NXPH3, GANAB, INTS5, SNORA57, TUT1,
EEF1G, UBXN1, CSKMT, ROM1, B3GAT3, C11ORF48, UQCC3, BSCL2, LRRN4CL, GNG3, NSF, UTP18, NME2, NME1, NME1-NME2, ATRX, SPAG9, CDH20, MED12, NLGN3, RTL5, TEX11, HMGN5, GOLGA8A, LOC100505776,
PRAC2, HOXB13, PRAC1, MIR3185, HOXB9, MIR196A1, NGFR, SERPINB2, HMSD, SNX11, MIR1203, NFE2L1, CBX1, ZNF532, FRMD8P1, LAS1L, SERPINB12, SERPINB13, SPOP, SERPINB7, LMAN1, VPS4B, KDSR, PHOSPHO1, FLJ40194,
GRP, SERPINB3, RAX, TIMM21, FBXO15, C18orf63, CYB5A, ZCCHC2, ITM2A, GPR174, SOCS6, CALCOCO2, GIP, ATP5MC1, SNF8, UBE2Z, LOC400654, ICAM2, PRR29, EML3, MTA2, MIR152, CDK5RAP3, COPZ2, ZC3H12B,
LRRC37A, SNORD104, SNORA50C, SERPINB4, LOC400655, CPLX4, OACYLP, KCNH6, ACE, FTSJ3, TCAM1P, PSMC5, MBTD1, GH1, SMARCD2, EFNB1, NALF2, TPRA1, MCM2, YIPF6, SERPINB10, TTLL6, IGF2BP1, CYB561, ZNF407-AS1,
CNDP1, PNPO, PRR15L, CNDP2, SP2, GNGT2, ABI3, SERPINB5, TBX22, MIR676, EDA2R, PTEN, TBKBP1, KPNB1, TBX21, MILR1, MIR5047, DDX5, MIR3064, POLG2, PLEKHM1P1, ARHGAP27P1, DCAF7, TACO1, STRADA,
LIMD2, MAP3K3, LOC729683, CSHL1, SCN4A, CD79B, STARD8, PJA1, PODXL2, MARCHF10, AR, MRC2, SMIM21, PTGR3, TSHZ1, CACNG5, LINC01278, ZC4H2, APOH, ROBO2, DIPK1C, SP6, SCRN2, LRRC46, THOC3,
MRPL10, MIR223, AWAT2, METTL2A, LOC100131655, CEP95, PHLPP1, MRPL45P2, SEC11C, CCDC47, NPEPPS, LRRC37A3, CACNG1, AMZ2P1, GNA13, PECAM1, NUP210P1, TXNRD3, LINC00908, ERN1, TBX2, MIR634, LINC02875, TLK2, ASB12,
AMER1, MIR1468, RGS9, SERPINB8, TBX4, NACA2, B4GALNT2, RELCH, TBC1D3P2, EFCAB3, OTUD6A, DDX42, KLF15, CACNG4, C3orf22, CHST13, RNF152, MTMR8, ZNF236, CHCT1, OSBPL7, AXIN2, HEPH, SMURF2, ZNF652,
PLXNA1, PIGZ, UROC1, ZXDC, CFAP100, ALDH1L1-AS1, APPBP2, ZNF595, GALR1, TCEA1, PPP2R2C, MYL4, MIR548I1, TANC2, MIR4737, SLC66A2, TXNL4A, HSBP1L1, HEATR6, SCARNA20, ALG1L1P, FAM86JP, SALL3, VSIG4, TUBD1,
MRPL15, LYPLA1, ROPN1B, MED13
